perineuronal net
Homo sapiens, Gene Ontology annotations

A dense extracellular matrix (ECM) that forms around many neuronal cell bodies and dendrites late in development and is responsible for synaptic stabilization in the adult brain.

Identifier: GO:0072534
Synonyms: PNN
Parent terms: is a perisynaptic extracellular matrix
Aspect: cellular component
Evidence codes: IBA biological aspect of ancestor; IEA electronic annotation; ISS sequence or structural similarity

Genes annotated directly (3):
- BCAN (brevican): is active in, IBA | located in, IEA
- HAPLN4 (hyaluronan and proteoglycan link protein 4): is active in, IBA | located in, ISS; IEA
- TNR (tenascin R): located in, IEA

Genes annotated directly: is active in, IBA (6):
VCAN, HAPLN2, HAPLN1, NCAN, HAPLN3, ACAN
